Compound: alfentanil
Species: Rattus norvegicus
Database: DrugCentral

Targets (4):
- Oprd1 (opioid receptor, delta 1): pKi 8.09; gpcr
- Oprk1 (opioid receptor, kappa 1): pKi 8.09; gpcr
- Sigmar1 (sigma non-opioid intracellular receptor 1): pKi 8.09; gpcr
- Oprm1 (opioid receptor, mu 1): pKi 8.09; gpcr
